# Glycoproteinosis

Organism: Homo sapiens
Source: Enrichr library Rare Diseases AutoRIF ARCHS4 Predictions
Set type: genes associated with a disease
Resource: https://amp.pharm.mssm.edu/geneshot/

Genes (200):
ABCA2, ABHD8, ABLIM2, ABR, ADAM11, ADCY1, ADGRB2, ADORA1, AGAP2, AIFM3, AK5, ANKRD24, APBB1, APLP1, ARHGEF25, ARHGEF4, ASPNAT, ATP1A2, ATP1A3, ATP2B2, ATP2B3, B3GAT1, BIN1, BRSK1, BSN,
CA11, CABP1, CACNB1, CADM3, CALM1, CALM3, CALY, CAMK2A, CAMK2B, CAMK2N1, CAMKK2, CAMTA2, CASKIN1, CCK, CDK5R2, CEND1, CHD5, CHN1, CHRM1, CLIP3, CLSTN3, CNTNAP1, CPLX1, CPLX2, CPNE6,
CRTC1, DDN, DGKZ, DIRAS1, DIRAS2, DLGAP3, DMTN, DNAJB2, DNAJC6, DNM1, EEF1A2, EPB41L1, FAIM2, FAM131B, FAM163B, FBXL16, FBXO2, FBXO41, GABBR1, GABRD, GALNT17, GAS7, GDI1, GNAO1, GRIN1,
HAPLN4, HCN2, HPCA, HPCAL4, IDS, IGSF8, IQSEC2, IQSEC3, JPH3, KCNA2, KCNC1, KCNC3, KCNF1, KCNH3, KCNJ4, KCNJ9, KCNQ2, KCNS1, KCNT1, KIAA0513, KIF1A, KIF3C, KIF5A, KLC2, KNDC1,
LGI3, LMTK3, LYNX1, MAP1A, MAP3K10, MAPK8IP1, MAPK8IP2, MAPRE3, MGAT5B, MTSS2, MTURN, NAPB, NCDN, NCS1, NDRG2, NDRG4, NEURL1, NGB, NGEF, NPTXR, NRGN, NRXN2, NYAP1, OLFM1, PACSIN1,
PALM, PAQR6, PCDHGC5, PDZD4, PHF24, PHYHIP, PIANP, PIP5K1C, PITPNM3, PLEKHB1, PNMA8B, PPFIA3, PPFIA4, PPP2R2C, PPP3R1, PRKAR1B, PRKCZ, PRRT1, PRRT2, PTGDS, RAB3A, RAB6B, RAP1GAP, RAPGEF4, RASGRF1,
RBFOX1, RIMS3, RP5-1187M17.10, RPH3A, RUNDC3A, SCAMP5, SCN1B, SCN2B, SCN4B, SEPTIN5, SHISA4, SLC12A5, SLC17A7, SLC1A2, SLC22A17, SLC25A23, SLC6A17, SLC6A7, SLC8A2, SNAP25, SNAP91, SNCB, SNPH, SPRYD3, SPTBN4,
STMN3, STX1A, STX1B, STXBP1, SULT4A1, SV2B, SYN1, SYN2, SYNGR1, SYP, SYT1, TEF, THRA, TMEM151A, TMEM151B, TMEM59L, TOLLIP, TPPP, TUBB4A, UNC13A, UNC5A, VAMP2, VSNL1, YWHAG, YWHAH
